Transcription factor: ZNF517 (zinc finger protein 517)
Species: Homo sapiens
Database: ChEA3 tissue library, colon
Content: genes co-expressed with the factor in samples of this tissue

Co-expressed genes (300):
PPP2R3B, ANKS3, ZNF496, ALKBH4, COQ8B, CAPS, ALDH8A1, TRIM65, RP4-800G7.2, CDAN1, TIGD5, ZNF500, DRC3, FBXO44, ARL16, BCL7C, RPS6KL1, ZNF497, CAPN10, C3orf18, THEM4, MBD3, SLC27A1, ZNF74, CEACAM19,
MARCHF9, ACTR3B, ZFTRAF1, CES4A, CEP89, REX1BD, SLC17A2, LECT2, PLIN5, MTND1P10, RBM28, KCNJ11, WDR17, SRCIN1, PMS2CL, RNF215, ACADL, HAMP, ATP8B3, OLAH, TRIM41, LCAT, EHMT2, TRAPPC5, DSTYK,
DPF2, TTL, MACROD2, A1BG, TRUB2, MORN4, PPP1R37, TXNRD2, LRRC10, DNAH5, RFNG, EXOSC6, SH3GL1P3, B3GAT1, BRF1, TYRO3, C3orf62, USP26, FLYWCH1, CLDN10, MRI1, RP11-386I23.1, ANGPT4, SLC12A9, CRB1,
TMEM120B, FBXO9, BRAT1, TYSND1, AC105399.2, CYP8B1, CCL16, ZMAT4, ZNF584, SLC35D4, CHAF1B, THOC5, KRT18P59, GSTZ1, ACSM2B, ZNF37BP, RCN2, RILPL1, MTG2, ABCB9, NPLOC4, ASB16, PRKX, CHRM5, CA14,
LTO1, FBXW12, PIGQ, AC007040.11, BCL7A, STAG3L2, HEXIM2, TRIM49D2, MAP3K10, RP11-365F18.3, KCNJ14, SPC24, CPN2, ZNF16, RP11-531F16.3, TRIM49, CARS2, GNAZ, ZNHIT1, VMAC, RP11-346I3.2, NFS1, TSEN54, NFYAP1, NAPSA,
SERPINB10, RTL10, DRC12, ALDH16A1, STKLD1, MTND5P33, CFAP57, RP4-583P15.15, WDR59, CASP14, TRPM8, CFAP52, ZNF285, ALDH7A1, AC009060.1, CUBNP1, TMEM40, COQ8A, OR8B6P, RP13-235E23.1, WDR13, FRMPD2, EMC10, CTD-2062F14.2, SMARCD3,
INTS4P1, PLA2G4B, METTL16, ZNHIT3, SLC30A8, RP11-589F4.2, NARF, CTSLP2, SCHIP1, ADAM29, TRAPPC2, DDX19A, VNN3P, LRGUK, SLC39A3, ZNF444, CNTN6, CLBA1, C16orf82, LRRC75B, SCART1, SLC35E1, RP11-809N15.3, PCDHA10, BRD7P2,
CPAMD8, ADGRF5P1, GINS3, STMP1, KLHL22, RP11-397G17.1, CHTF8P1, RAD51D, HPS4, GLYATL1, OR10AE1P, SLC13A5, BPIFC, AC092933.4, SRD5A1, GFI1B, DOC2A, TRAPPC12, ACOT12, NSUN5P2, SLC35G4, KCNJ15, AC026248.1, RP4-673D20.3, OR4C2P,
CREG2, AP006285.1, AP006285.2, RP5-828K20.1, SNRNP35, VARS2, SRRD, MARK2P4, FOXL2NB, ZNF780A, OR10K1, RPS3AP30, ADCY8, RP11-329N22.2, DNAJC18, TET1P1, TCTN2, AC006014.8, NAGPA, RP11-526D8.7, ACSM2A, SARDH, RGSL1, CLLU1, EFCAB10,
HTRA4, IQCF3, TBC1D10B, PLA2G2C, P3H1, TFR2, RP11-58E21.1, ACTG1P17, GRM6, ZNF419, FBXO42, UNC13C, ZNF234, PACS2, OR9N1P, METRN, RP11-762H8.2, RPL22P19, SLC4A5, ZNF559, RP11-43A1.1, ASGR1, MYCBPAP, RP3-514P16.1, NTRK3,
DGKB, AC136289.1, RP11-368M16.3, VN1R8P, NMNAT1P1, BEND2, AP003068.18, SLC29A4, RPA4, CDC34, CCT6A3P, TTC16, RP11-465I4.3, LINC02898, TP63, HSPE1P23, RP11-358L22.2, OR4A2P, RP3-428A13.1, CCDC169, ZNF589, AACS, DPRXP2, RP11-327P2.7, OR11A1,
BICDL1, TPH2, DMWD, MED28, OR7A5, SSBP4, CCR12P, SCD5, CALCR, A2ML1, RP11-402K9.1, KIR3DX1, ZNF385C, TRMT9B, FKRP, PCDHA9, ST3GAL2, RP1-253B10.2, ZSWIM5P3, PNLIPRP1, CTB-50L17.10, AF241726.2, HRH4, SLC9A7, MSANTD2P1
